Organism: Homo sapiens
Source: ChEA3 tissue library, endocrine glands
Content: genes co-expressed with the factor in samples of this tissue

Co-expressed genes (300):
TNFRSF12A, ADGRG6, LGALS1, TPBG, QSOX1, CSNK1E, IL13RA1, PMEPA1, SLC35F2, RGS4, SERPINE1, UPP1, LIF, RPS6KA3, KCNK1, PLAUR, ZSWIM4, IDS, IL36RN, SPSB1, TUBB3, MAFK, HBEGF, TNC, DPY19L1,
DSEL, EMP3, FN1, UBE2E1, TRIM47, VOPP1, C15orf62, EPHB2, LMO4, UBE2D1, PCDHGB4, SDC4, MYO1E, MARCKS, TGIF1, MEX3B, IER3, MMP14, HMGB3, SHB, ITGA5, DSG2, AHNAK2, ESYT1, MMP16,
NGF, CAP1, DAPK3, TPM4, PCDHB8, IL23A, RUNX1, PTHLH, SERINC2, CD151, ITGB6, PTPRK, PLEKHA8, ITGB8, PAX9, BHLHE40, CLIP2, TMEM59L, TMEM74B, MAD2L2, CPEB2, FEM1AP2, LRRC8A, TGFB1, AK4,
BBC3, CDKN2B, SPINT1, TAGLN2, TMX2P1, RHBDF1, CNTNAP1, SAMD4A, PERP, ASPHD2, H3C8, H2BC13, MET, SNX12, C11orf91, ATP2B1, SINHCAF, SLC35B2, RAP1GAP2, ZNF175, CYCSP6, RNF175, TCN1, RAD23B, PPP1R3B,
HMGXB3, SEMA3C, PAPPA, IBSP, FZD6, ITGAV, PAWR, FAP, DAXX, EVA1A, CEP170B, TIPARP, CDKN1A, H3C3, SLC39A6, SEL1L3, H2BP1, KLHL25, NIPA1, SLC4A7, SYNGR3, ANO6, IL27RA, H2BC17, FGF2,
ROR1, RTKN, PHLDB2, SERPINB2, H2AC13, ITGB5, RPL41P2, TRPC4, MAPK6, PKMP2, ENTPD4, PRR36, CTAGE14P, ADAM9, P4HA2, JAG1, MC4R, FCHSD1, RHOV, H2BC5, ZBTB6, HTR1F, DBN1, GADD45A, SCN1B,
YPEL5, PDLIM1, H3C2, PRSS23, GAPDH, P3H3, ITGA2, CLDND1, PLEKHN1, S100A10, DIRAS1, TEAD3, SERPINE2, H2BC9, CCL26, IL4R, KRT75, FBXO32, ENC1, PELI1, FKBP10, CFAP58, STBD1, SMIM43, RELL2,
GPRIN1, MEX3D, RBMS1, ASPHD1, FAM3C, NDRG1, GNG12, UBA6, PTMS, TLCD3A, PIEZO1, KIF26B, IER5L, PGAP6, CA11, ZBTB33, TUBA1A, GPR153, CDC42, RELB, H2AC16, EFNB3, HOMER3, FLRT3, EMILIN2,
UBE2Z, EDIL3, SV2A, ZNF365, SLC37A3, AP1S2, LRP12, ANKRD13B, HAPLN1, CHGA, COL6A2, SESN2, TMSB10, ADAM12, COL6A6, ZNF217, DMRTA1, FBLIM1, BP-2171C21.6, H3C7, AC093616.4, KB-226F1.4, H2AC18, PTPRF, TMEM63B,
SLC31A2, SMPD2, CD70, TGFB2, CDK19, H2AC7, MYH9, PTK7, HIF1A, ITGA3, PDGFB, MAPK6P3, PMAIP1, CCK, CSGALNACT2, PTPRR, FAM171A2, H3C10, CAMK2N1, TREM1, TMEM273, UBQLN4, NKX2-8, SEC14L2, RPL27,
EPHA2, ABCC4, RP11-341N2.5, TIGD2, DEGS1, ROS1, RNF19B, OXTR, STRN4, HNRNPA1P29, SLC15A4, B3GLCT, DUSP10, EDN2, TES, SH2D4A, GTPBP2, H2AC14, SHISAL1, GDF15, CAVIN1, AC112229.1, RP11-341D18.5, LRRC8E, KAZALD1,
IGSF3, GPD2, LAMP5, B4GALT2, TWSG1, LASP1, CD24P4, H2AC15, SLC7A11, PTGER2, PRNP, MRC2, IL11, RASA1, ITGB1, H2AC11, CAPN2, ADAM17, CD40, KRT12, NFKB2, NFKBIZ, BATF3, AL589743.1, CRLF1

Transcription factor: SOX4 (SRY-box transcription factor 4)
